12606954-table1b
Homo sapiens, Harmonizome dataset GeneSigDB Published Gene Signatures

Study: PMID:12606954
Link: http://genesigdb.org/genesigdb/signaturedetail.jsp?signatureId=12606954-table1b
Set type: PubMedID
Association: gene-PubMedID associations by PubMedID of publication reporting gene signature
Measurement: association by data aggregation

Genes (11):
- TRIM16L (tripartite motif containing 16 like (pseudogene))
- GCLM (glutamate-cysteine ligase modifier subunit)
- KLK3 (kallikrein related peptidase 3)
- UGT2B11 (UDP glucuronosyltransferase family 2 member B11)
- TMPRSS2 (transmembrane serine protease 2)
- IQGAP2 (IQ motif containing GTPase activating protein 2)
- UGDH (UDP-glucose 6-dehydrogenase)
- FKBP5 (FKBP prolyl isomerase 5)
- KLK2 (kallikrein related peptidase 2)
- UGT2B15 (UDP glucuronosyltransferase family 2 member B15)
- TXNRD1 (thioredoxin reductase 1)
